Organism: Homo sapiens
Source: DoRothEA, low-confidence levels D and E
Confidence scale: A (highest, curated) to E (lowest, predicted from motifs or co-expression)

Confidence E, positive mode of regulation (810):
PHACTR3, CTSS, ATP9B, TRUB1, SARS1, TYW1, OAT, SAMD4B, SBNO1, SLC30A2, MED26, NEIL1, MYH14, BSND, SUN1, TMEM26, CITED2, TMEM52B, NPR1, ARHGEF6, KANK1, TBC1D9B, CACNA1H, COL9A2, PNPLA6,
TIAL1, GRM8, ETV4, CYTH4, RASEF, AQP1, ZNF41, MCOLN3, ZNF385C, MBNL1, SUMF2, ENPEP, FADS6, RGS4, KIF18A, CHST9, TINAGL1, DNAI7, RNF32, NOSTRIN, DZANK1, TRIT1, SLC13A1, GTF2F1, SPIDR,
PDE4DIP, VPS18, ROR2, IL10RB, GPSM1, P4HA2, MDH2, ANKRD20A4P, SDC2, IKZF4, OXR1, UCKL1, PRKD2, CLCNKB, S100A10, NBPF11, SLC17A4, GPC5, ZHX1, CES4A, EVC2, KCNC2, DENND2A, TERB2, PLB1,
HOXD3, CBX6, PLEKHG5, TAMM41, F11R, KIF3A, GOLGA3, HPSE, KIAA1217, CDYL, DCAF17, MCFD2, SEMA3D, FKBP6, NIN, MTRNR2L1, IGHMBP2, CPNE4, LEF1, TMEM174, MEOX1, GPALPP1, FAF1, CLN3, RBM24,
KIF9, KCNH4, SP100, GNB3, EFCAB6, ARHGAP32, GRIN2B, FAM169A, TNNT2, SLC25A3, CSNK2B, LHB, ACOT7, TPST2, UGT3A2, WASHC2C, MRPS18B, ME2, L1TD1, COMMD5, GAK, CD82, PRSS12, TICRR, PPP2R1B,
NDST4, LEMD1, MFN1, DZIP1, ITSN1, GNAI3, CC2D1B, APOL2, CLDN9, NAV2, EIF4E1B, RTL8A, SLC26A5, GCA, ABI3BP, PCGF5, SLC16A8, BOC, GLB1L, FOXP3, CLEC1A, CFAP47, TNKS, LY6G5B, MRPS25,
MTUS1, HSD11B1L, MAPRE3, IREB2, LILRB4, ELMO2, CCR4, GINS3, ZMYM2, POLG2, PCBP4, ETV1, UBE3A, SUMO1, OR52N2, FBN3, NLRP4, RET, SDCBP2, PIGA, ZNF880, TNPO3, ZNF396, GZMH, USP9Y,
SAMD7, PCDHB10, TIAM2, CEP135, ANK3, R3HDM1, DTL, SAR1A, HNF4G, DDX49, SETD9, DDX17, MAGEE2, USE1, TRIM29, STAT5B, ZNF598, PARP14, CREB3L2, SLC13A3, NXPE1, STARD13, TNS2, OR10AG1, MCTP2,
ABCC11, FIG4, FBXO28, ITSN2, EAPP, SH3BP1, ARAF, BOLL, NEUROD4, DRD5, MICU1, ADD1, PRDM7, TBC1D13, DNAJC6, CALCOCO2, MYLK4, PRSS50, PRP4K, MYO9B, GLIS3, NDUFV1, STARD10, PCDHGC4, MPG,
ANXA6, MCTP1, PPHLN1, KDM5D, CDC7, ASAP2, NFIA, HACD1, LSM5, MAP7D3, CD2AP, NCOA7, KCTD10, ZDHHC13, HIPK3, CELSR3, NBPF9, HSPBAP1, CTNNA1, EHBP1, NACA, OSTC, MPRIP, BPTF, TAS2R41,
ARSL, FOXK1, CDKL4, IL17RE, CEP250, DAXX, PIM1, C1orf50, RAPSN, STPG1, LRP12, DTHD1, F8A1, CXCL5, ENTREP3, SRARP, RIPK1, CAPRIN2, WDR1, GNG13, GLDN, STXBP3, JADE1, PAPSS2, TATDN1,
OTC, RNASEH1, PTP4A1, KCNMB4, DBX2, CTDSPL2, INTS6L, SASH1, MISO1, SP140L, JMJD1C, BTBD2, ACOT12, FMR1, FSHB, FHL2, NIPAL3, PPFIA1, CHCHD2, CGREF1, NRG1, CENPC, TOMM7, NCALD, PCDH17,
TBXT, FGL1, DLL1, LUZP6, NDUFA1, ITGA7, POU3F3, RIPOR2, ATP6V0D1, RPL34, ZDHHC19, DNAL1, TMEM219, TNKS2, CTIF, RHBDF1, SEM1, METTL2B, LY9, MICAL1, CDC123, EOGT, RASL10A, PHACTR1, GRIN3A,
FOXL2, ZNF219, CALHM6, TMEM42, PTPN18, OR51B4, SIRT2, PRR5L, GRAMD1C, KPNA7, TTN, FMN1, ZP3, IDS, RPS4Y1, HPDL, TAOK3, LHX8, TMEM245, ZNF234, MAP7, BCL6, TLCD4-RWDD3, SNAPC3, SLC51A,
PFKFB2, FMO3, LIMCH1, AGPAT4, CFLAR, FOXP1, CUEDC1, DNMBP, HMGA2, MAN2A2, ADORA1, NISCH, CIZ1, RAB21, TSG101, TRAIP, SLC68A1, USP32, PROS1, UPP1, ARHGAP27, SLC5A8, GRAMD2B, NUP93, DHX16,
CLDN17, PLEC, CCDC59, PNMA5, GARIN5A, TBC1D23, SNX33, ARHGEF12, HMGB1, CLPB, ADGRL3, NDUFA8, MIR9-1HG, SERGEF, MTPAP, SLC26A6, GAS2, CYSLTR1, GPR158, KYNU, PCNX2, CD164L2, CHMP7, HOMER2, P2RY11,
RGS3, CPNE8, ANKRD20A3P, AAK1, THADA, SLC34A2, DYNLT2B, LZIC, SOX6, ACOT6, ALK, ARPC1A, GSK3B, POGLUT3, C10orf90, RAB25, PHF10, C1QTNF3, CBX5, ZC2HC1A, DLEU7, THSD1, SLC16A3, IDH3A, PDLIM5,
SPX, QTMAN, SNX27, NHSL1, ADCY10, GPR15LG, GCLM, CCDC166, SHISA4, ART5, EMC4, FIS1, HDAC9, ARL5B, NUP214, SSR4, LRSAM1, CLDN19, PCDH9, SYTL2, CAPN5, G0S2, ADA2, MAGT1, YARS2,
TTC23, TEFM, MLLT6, ACSL1, R3HCC1L, C1GALT1C1, MLXIP, B3GALT5, UBXN10, NEGR1, TSSC4, VEGFA, SUCLG2, DSTN, C2CD4A, ABCA10, EPB41L3, WDR97, INPP4B, ZNF559-ZNF177, SIGIRR, CHN2, ABHD14B, OR4P4, SHOC1,
MFAP3L, APOBEC1, SEMA6A, PGGHG, TRAF5, RPE65, AP5M1, SOWAHB, ZDHHC11, GPR83, LRRC37B, NR1I2, AQP7, CSTL1, LRRC28, SEC16A, C6orf58, TDRD5, RASGRF1, PLCB1, BCL2L14, REG1B, DACH1, TAS2R5, XAGE5,
AAMDC, PIK3C2G, THUMPD1, POMT2, SKA1, TNNI2, PSMG4, HPN, SSX5, PLXNC1, KIAA1755, EPS8, NCBP3, ISCA2, PCSK1, SEC23A, SRGAP3, USP46, KDM2A, FREM2, RNF113A, RPL7L1, MACROD1, EVI5L, ZNF280A,
PLK5, STAMBPL1, NXF2, CDH5, IGSF23, CYTH3, WDR25, GALC, GNE, GPD1, ADGRL2, PI3, SLC12A4, EIF3F, ABCB9, FAM216B, CYSRT1, TSPAN6, DHX58, NPC2, DMRT3, CALD1, FXYD6, TPM3, C1orf159,
POU2F3, DPP4, CC2D2B, PDCD1LG2, ARHGEF16, PMPCB, TRGC1, HNRNPUL2, NUCB2, SYT15, BAIAP3, XG, FCHSD2, MTAP, RAB30, REX1BD, LGR6, PARVB, PPBP, DNPEP, PPP1R3F, GPANK1, VSNL1, TBX19, SOX5,
BBOX1, SCOC, CD300LF, HOPX, FASTKD4, ZNF266, HILPDA, GSTM2, KIFC3, SMYD5, ST8SIA5, CCDC140, ACIN1, CCL24, RCL1, METTL2A, REG3G, ABCC1, PLA2G2F, RAD1, DDX19A, PCDHGA8, ADM5, GNS, KDM6A,
LOXHD1, MAML2, SMAD9, WASHC2A, ZNF496, EPDR1, IL20RB, SLC27A2, ALB, F5, KRT85, SPATA31A6, MFHAS1, HSD17B11, NTN3, ID2, UGT3A1, LLGL2, SPOP, DLX2, TUBB3, ANKRD11, NT5C1A, RASGRP3, SLC49A4,
SLC26A4, TMEM171, DSC1, DMBT1, GALNT12, ADD3, WDR73, RIPK2, CACUL1, BLID, AARD, SNCB, PKHD1, KRTAP19-2, TMEM69, MVP, ARL6IP6, PALS1, STK39, NBPF12, RFLNB, WNT3, PROZ, ARHGAP45, TLR5,
TLR4, RGS8, CSMD1, HSPA4L, ZBTB8A, LSM6, NXF2B, FAM193B, KLHL10, ATP11C, IPO4, CDON, UNC5D, ZBTB8B, FOXO3, OSGIN1, SEMA6D, KMT2C, LTB4R, CLSTN3, FRMD4A, SYNE2, GMEB1, RMDN1, MAPK11,
FAM193A, COMMD2, ADGRE2, ALDH3A2, TTLL11, BPIFB6, HSD17B8, GPT2, PPP1R12C, AGXT2, CLIP4, FRMPD1, NAP1L4, BCL2L13, INPP5B, OR6P1, ABCA2, FADS1, HSFX2, MGA, LSM12, RPUSD4, TNPO2, FHAD1, CYB5R1,
OR11H4, NYAP1, TRPC7, RPS7, BEST3, CD9, MORN5, LRRC75A, ZMIZ1, IFNG, ARPP21, TMEM68, CHMP2A, ZNF546, SLC6A15, IL5RA, MAP2K5, ADAM2, MINPP1, TSTD1, RAB9A, S100A14, CACNA1B, P3H1, NUDT5,
DYRK4, TMCC2, SALL3, TOP2A, KRT79, DDX19B, ZFR, DLG5, STK31, NHEJ1, FOXP2, CYP2R1, RAB40A, UBE2T, SV2B, RANGAP1, ADGRV1, FBH1, TCEA3, ERN2, CST6, RANGRF, ABI2, PSMC1, ATP2A1,
LACRT, PRRT3, F2RL3, HNRNPA1, CAMKK2, CCDC91, ZNF559, PTH1R, KIF1B, CCSER2, TGFBI, KREMEN2, DENND2B, PPCS, AFP, ZNF148, SLC3A1, SCN8A, HBS1L, SOX30, EXD1, KRABD3, FER, CLDN2, H2AC15,
GHDC, ERC2, TMEM167B, FLOT2, LDHB, PI16, RGSL1, PCGF6, CEP112, NFE2L3, KRTAP5-6, IBTK, KLF7, ADGRG2, ZKSCAN2, TSLIG3A, NLN, PAPOLG, NBPF3, COQ3, FKBP7, APOC1, LARP1, ALOX12, HEATR5A,
MMP8, SYT9, SCML2, LUC7L2, MYL12A, RDH11, PHRF1, SP140, LIMS2, STAT4

Transcription factor: NKX2-8 (NK2 homeobox 8)
